Histophilus somni 129PT: curated Gene Ontology annotations
Source: UniProt-GOA
Evidence codes: ISS sequence or structural similarity

transaldolase activity (molecular function, GO:0004801)
- tal (Transaldolase): enables, ISS
